Gene list: negative regulation of Notch signaling pathway (GO:0045746)
Species: Caenorhabditis elegans
Database: WormEnrichr library GO Biological Process AutoRIF
Set type: genes linked to the term through PubMed papers that mention both

Genes (27):
ark-1, bar-1, cdt-1, cdt-2, cog-1, cul-4, ddb-1, egl-17, egl-38, F46C5.9, hlh-6, lag-2, let-23, lig-4, lin-11, lin-12, lin-17, lin-18, lin-29, lin-39, lip-1, pax-2, sel-1, sel-12, sem-5,
spr-1, spr-5
